Organism: Homo sapiens
Source: Enrichr library BioPlex 2017
Set type: proteins that physically interact with the named protein or belong to its complex
Resource: http://bioplex.hms.harvard.edu/

Genes (58):
ADPGK, ATF1, B3GAT3, CCDC8, CHSY1, CLASP2, CREB1, CSGALNACT1, EMC3, EMC4, EXTL2, FKRP, FUT1, FUT8, GINM1, GOLIM4, GOSR1, GOSR2, IPPK, IQCB1, KIAA2013, LMBRD1, LPAR1, LRRC57, MANEA,
MANEAL, MCOLN1, MGAT4C, MPPE1, NADSYN1, NDUFB3, NDUFB9, NDUFC2, P2RX4, PLB1, PNLDC1, POGLUT1, PRAF2, PRXL2A, SLC30A1, SLC30A5, SLC30A6, SLC35A5, SLC8A3, ST3GAL4, STX5, SULF2, SUN1, SUN2, SYNE4,
TCTN2, TMEM214, TMTC4, TMX4, TPST2, TRIM59, UGT8, UTP15

Set: CSGALNACT2
